Gene set: GOMF_PRE_MRNA_BRANCH_POINT_BINDING
Species: Mus musculus
Database: MSigDB 2026.2.Mm, GO molecular function
Description: pre-mRNA branch point binding
Exact source: GO:0045131

Members (48):
Gm24037, Gm26108, Gm24840, Gm22423, Gm26020, Gm25939, Rnu12, Gm26256, Gm25572, Gm24623, Gm22984, Gm25007, Gm22451, Gm22973, Gm24764, Gm25703, Gm25202, Gm23345, Gm23744, Gm22958, Gm23907, Gm23118, Gm24666, Gm23887, Gm23502,
Gm25813, Gm23517, Gm22970, Gm25052, Gm25106, Gm24525, Gm23628, Gm23661, Gm23260, Gm26105, Gm25560, Gm25475, Gm25259, Gm25887, Gm23022, Gm24763, Gm22073, Gm26316, Gm25360, Gm24497, Gm23206, Gm23788, Gm25783
